# female germline ring canal (GO:0035324)

Organism: Drosophila melanogaster
Source: FlyEnrichr library GO Cellular Component 2018
Set type: genes annotated to a Gene Ontology cellular component

Genes (9):
vsg, mino, kel, pav, Cul3, nesd, cher, sgg, sosie
